Organism: Homo sapiens
Source: miEAA, miRPathDB Reactome mature

microRNAs (6):
- hsa-miR-224-5p
- hsa-miR-586
- hsa-miR-31-5p
- hsa-miR-135a-5p
- hsa-miR-152-3p
- hsa-miR-148a-3p

microRNA set: DCC mediated attractive signaling
